TLX2 (T cell leukemia homeobox 2)
Homo sapiens, ChEA3, GTEx co-expression library

Content: the 300 genes whose expression follows the factor's most closely across GTEx samples

Co-expressed genes (299):
PHOX2B, CHRNA3, LINC00682, SLC18A1, DBH, PHOX2A, TH, PNMT, RET, SLC6A2, TAFA3, VWA5B2, FEV, PRPH, TPBGL, VIP, KCNG4, EPHA8, SMIM28, CHGA, NTRK1, CHRNA7, MIR1224, MAB21L2, HAND2,
DRGX, HOXB-AS3, CHRNB4, HAND2-AS1, PLA2G2C, GRIK1, RFX6, NKX2-3, TACR2, RTL1, DIABLO, NKX3-2, HAND1, CYB561, PDE9A, C1orf226, SAXO6, TIPE1, CHRNA5, GLP2R, LINC01475, HEPH, LINC01798, NPY, BMP3,
LINC01797, FENDRR, NPY4R, ROR2, LINC01264, HOXB5, FOXP2, FOXF1, NTSR1, LINC02135, NT5DC3, SAE1, PLEKHO1, CDK8, HOXB3, ACTG2, LINC01778, DDC-AS1, PENK, NGB, DDC, PIRT, ANKFY1, TOX, CARTPT,
FXYD6, SLC2A8, SEPTIN6, UCN3, RNF150, PNCK, LRRC75A, UBXN10, TSPAN11, ATP2B4, GALR2, ABCB1, NPBWR2, ALK, GALR1, LINC01082, CHRM2, PGM5, CYP11A1, BAG2, EPHA7, KLHL23, GALNT12, TPSG1, RBBP7,
SEMA3A, NOTO, NOX3, KCTD3, GJC1, OAT, MYLK, PTGFRN, GNA11, SYNM, DLK1, KCNH2, HOXB6, LRRC3-DT, CACNA1H, KCNMA1, SRC, BTC, ZNF219, PBX3, CNN1, STAR, GREM2, ZACN, SPOP,
DGAT1, LBR, ZSWIM5, TMEM35A, DCP1B, MEIS1, EPS8L3, PTPRH, NME4, CHST5, RANBP3, DQX1, REEP1, PTBP2, PRUNE2, KCNH5, JAZF1, GSTA1, FAXC, CYP17A1, PRXL2B, CCL11, LINC01581, GUCY2C, MYO7B,
CHGB, ANKRD40CL, L1CAM, PHLPP2, LINC01799, HOXB4, ATOH1, MYL6, CCND2, DDB1, ALAS1, AS3MT, HDHD3, CDH17, CAB39L, HCRTR1, FLRT1, DDR2, PGM5-AS1, SEMA6A, TES, MORN5, VIL1, CTSA, PHGR1,
ISX, BAIAP2L2, SHISAL1, CAMK2G, SMTN, AP2M1, GNG8, CDX1, CAPN5, CYP11B1, AKR1B1, CYB561A3, INSRR, MISP, C3orf80, PAX4, HOXB2, MYO1A, SEPTIN9, FBXO9, SLC16A9, SCAP, MUC2, FOXF2, AOC1,
CILK1, SYDE2, URAD, SLC51B, SLC5A7, TUBAL3, NRP2, CLCA1, TKFC, LINC01807, FAM163A, SH2D7, CDX2, ARHGEF18, NHERF4, CCDC85C, KIZ, KLHDC8B, AQP11, TMEM252, DCHS2, GALM, CHRM3, CBFB, CDHR5,
MID1, LRRC19, NBPF1, GUCA2A, CCDC69, GPA33, ARHGEF25, BTNL3, RSPO2, PPP1R14D, DENND2B, KCNQ4, NR0B1, CLRN3, PPP1R12C, LINC02313, KCNK3, PLS1, HHLA2, WHRN, EPHA10, MTMR11, PLXNB3, HTR2B, BRPF3,
PTCHD1, TMIGD1, ZNF775, PDZRN4, FNBP1, FZD5, OCRL, CYP21A2, MUC13, TBC1D1, RMDN2, AMN, GSTA3, ZG16, MGARP, USP12, HEPACAM2, COL24A1, KCNMB1, LINC02000, ENTPD8, PPARGC1B, SCN9A, PYY, CDK20,
BABAM2, IDH1, ANKS1A, PORCN, STAMBPL1, MYH11, CDKN2B-AS1, CMAS, ZZEF1, LGALS4, USH1C, GPR35, CACNA1C, C11orf86, GSTA4, FDX1, MRGPRF, HOXB7, KCNA6, HERC2, LINC02691, EML1, CSRP1, ZHX2
